GO term: ABC-type xenobiotic transporter activity
Species: Homo sapiens
Database: Gene Ontology annotations
Description: Catalysis of the reaction: ATP + H2O + xenobiotic(in) = ADP + phosphate + xenobiotic(out).
Identifier: GO:0008559
Synonyms: ATP-dependent xenobiotic transmembrane transporter activity; xenobiotic transmembrane transporting ATPase activity
Parent terms: is a xenobiotic transmembrane transporter activity; is a ABC-type transporter activity
Aspect: molecular function
Evidence codes: EXP inferred from experiment; IBA biological aspect of ancestor; IDA direct assay; IEA electronic annotation; IGI genetic interaction; IMP mutant phenotype; ISS sequence or structural similarity; TAS traceable author statement

Genes annotated directly (14):
- ABCC3 (ATP binding cassette subfamily C member 3): enables, EXP PMID:10359813; IDA PMID:11581266; IMP PMID:18245269; IDA (has input methotrexate; has input leukotriene C4) PMID:19334674; 3 more
- ABCC1 (ATP binding cassette subfamily C member 1 (ABCC1 blood group)): enables, EXP PMID:9281595; IEA; IBA
- ABCC11 (ATP binding cassette subfamily C member 11): enables, EXP PMID:12764137; IDA PMID:15537867; EXP PMID:25896536; IEA
- ABCB1 (ATP binding cassette subfamily B member 1): enables, IGI with RNAcentral:URS000021202F_9606 (has input CHEBI:165223; part of xenobiotic detoxification by transmembrane export across the plasma membrane) PMID:23893241; IGI with RNAcentral:URS000021202F_9606 (has input vincristine; part of xenobiotic detoxification by transmembrane export across the plasma membrane) PMID:23893241; IDA (has input cisplatin; part of xenobiotic detoxification by transmembrane export across the plasma membrane) PMID:26850595; IGI with RNAcentral:URS00003496BE_9606 (has input CHEBI:165223; part of xenobiotic detoxification by transmembrane export across the plasma membrane) PMID:28260112; 5 more
- ABCA3 (ATP binding cassette subfamily A member 3): enables, IMP PMID:26903515; IEA
- ABCC4 (ATP binding cassette subfamily C member 4 (PEL blood group)): enables, EXP PMID:11856762; EXP PMID:12105214; EXP PMID:15454390; EXP PMID:17344354; 2 more
- ABCG2 (ATP binding cassette subfamily G member 2 (JR blood group)): enables, EXP PMID:11306452; EXP PMID:12477054; EXP PMID:12958161; EXP PMID:31254042; 2 more
- ABCB5 (ATP binding cassette subfamily B member 5): enables, EXP PMID:22306008; IEA
- ABCC5 (ATP binding cassette subfamily C member 5): enables, EXP PMID:10840050; EXP PMID:12435799; IMP PMID:12695538; IMP PMID:15899835; 1 more
- ABCC2 (ATP binding cassette subfamily C member 2): enables, IMP PMID:10220572; EXP PMID:11500505; EXP PMID:12441801; IMP PMID:18245269; 3 more
- ABCA8 (ATP binding cassette subfamily A member 8): enables, IDA PMID:12379217; IMP PMID:12379217
- RALBP1 (ralA binding protein 1): enables, EXP PMID:10924126; EXP PMID:11437348; IEA
- ABCB11 (ATP binding cassette subfamily B member 11): enables, IMP PMID:18245269; ISS; IEA
- ABCC10 (ATP binding cassette subfamily C member 10): enables, EXP PMID:15256465; IDA PMID:23087055; IEA; IBA
